Organism: Homo sapiens
Source: CellMarker 2.0
Tissue: Cerebrospinal fluid
Condition: normal

Marker genes (6):
- CD27 (CD27 molecule): experiment (PMID 33589541)
- CD45RA: experiment (PMID 33589541)
- CD69 (CD69 molecule): experiment (PMID 33589541)
- CXCR3 (C-X-C motif chemokine receptor 3): experiment (PMID 33589541)
- ITGA4 (integrin subunit alpha 4): experiment (PMID 33589541)
- MS4A1 (membrane spanning 4-domains A1): reported as CD20; experiment (PMID 33589541)

Cell type: B cell, Cerebrospinal fluid
Cell Ontology: CL:0000236
Papers: Mass Cytometry of CSF Identifies an MS-Associated B-cell Population. Neurology(R) neuroimmunology & neuroinflammation 2021 (PMID 33589541)
